Organism: Homo sapiens
Source: Human Reference Atlas ASCT+B tables
Organ: knee
References: https://doi.org/10.1136/ard-2022-223227

Gene markers (3):
IBSP COL10A1 SPP1

Cell type: Hypertrophic Chondrocyte, knee
Located in: Articular Cartilage of femur
